# decreased single-positive t cell number

Organism: Mus musculus (genes given as human orthologs)
Source: Harmonizome dataset MPO Gene-Phenotype Associations
Set type: phenotype
Association: gene-phenotype associations from phenotyping studies of knockout mice
Measurement: association by various assays depending on phenotype

reduced number of T cells bearing either CD4 or CD8 markers on their surface (Mammalian Phenotype Ontology, MP_0008083)

Genes (32):
- TCF7 (transcription factor 7)
- HAX1 (HCLS1 associated protein X-1)
- PNP (purine nucleoside phosphorylase)
- RFX5 (regulatory factor X5)
- VAV1 (vav guanine nucleotide exchange factor 1)
- CBL (Cbl proto-oncogene)
- THEMIS (thymocyte selection associated)
- IL2RG (interleukin 2 receptor subunit gamma)
- PKNOX1 (PBX/knotted 1 homeobox 1)
- HTRA2 (HtrA serine peptidase 2)
- ELK4 (ETS transcription factor ELK4)
- HLA-DQB1 (major histocompatibility complex, class II, DQ beta 1)
- ABL1 (ABL proto-oncogene 1, non-receptor tyrosine kinase)
- ZNF335 (zinc finger protein 335)
- FOXN1 (forkhead box N1)
- AFF1 (ALF transcription elongation factor 1)
- IL15RA (interleukin 15 receptor subunit alpha)
- PPP3CB (protein phosphatase 3 catalytic subunit beta)
- HIVEP2 (HIVEP zinc finger 2)
- RUNX1 (RUNX family transcription factor 1)
- NFKB1 (nuclear factor kappa B subunit 1)
- IL7 (interleukin 7)
- MYB (MYB proto-oncogene, transcription factor)
- RHOH (ras homolog family member H)
- CRLF2 (cytokine receptor like factor 2)
- LCP2 (lymphocyte cytosolic protein 2)
- PTCRA (pre T cell antigen receptor alpha)
- XRCC6 (X-ray repair cross complementing 6)
- MCL1 (MCL1 apoptosis regulator, BCL2 family member)
- PRKDC (protein kinase, DNA-activated, catalytic subunit)
- PTPN2 (protein tyrosine phosphatase non-receptor type 2)
- CD247 (CD247 molecule)

Link: http://www.informatics.jax.org/searches/Phat.cgi?id=MP:0008083
